GO term: kidney development
Species: Mus musculus
Database: Gene Ontology annotations
Description: The process whose specific outcome is the progression of the kidney over time, from its formation to the mature structure. The kidney is an organ that filters the blood and/or excretes the end products of body metabolism in the form of urine.
Identifier: GO:0001822
Parent terms: is a animal organ development; part of renal system development
Child terms with annotated genes: metanephros development (91); mesonephros development (108); cell migration involved in kidney development (2); pronephros development (8); kidney morphogenesis (103); cell differentiation involved in kidney development (50); kidney vasculature development (24); nephron development (161); collecting duct development (16); juxtaglomerular apparatus development (7); renal inner medulla development (3); renal outer medulla development (2); renal cortex development (1); kidney epithelium development (162); kidney mesenchyme development (15); cell proliferation involved in kidney development (10); renal capsule development (1); kidney smooth muscle tissue development (3)
Aspect: biological process
Evidence codes: IBA biological aspect of ancestor; IDA direct assay; IEA electronic annotation; IEP expression pattern; IGI genetic interaction; IMP mutant phenotype; ISA sequence alignment; ISO sequence orthology; ISS sequence or structural similarity

Genes annotated directly (149):
- Comt (catechol-O-methyltransferase): acts upstream of or within, IMP PMID:22169008; IMP PMID:30237900
- Sgpl1 (sphingosine phosphate lyase 1): acts upstream of or within, IMP (results in development of metanephros) PMID:17143286
- Kif3a (kinesin family member 3A): acts upstream of or within, IMP PMID:15067314
- Arl13b (ADP-ribosylation factor-like 13B): involved in, IMP PMID:26582389
- Irx3 (Iroquois related homeobox 3): acts upstream of or within, ISO
- Cfh (complement component factor h): acts upstream of or within, IGI with Hc (has input Hc) PMID:16769899; IMP PMID:17517971
- Adamts1 (ADAM metallopeptidase with thrombospondin type 1 motif 1): acts upstream of or within, IMP PMID:14668204; IMP (results in development of metanephros) PMID:16061471
- Mpst (mercaptopyruvate sulfurtransferase): involved in, ISO; IEA
- Fgf8 (fibroblast growth factor 8): acts upstream of or within, IMP (results in development of metanephros) PMID:16049111
- Lrp2 (low density lipoprotein receptor-related protein 2): acts upstream of or within, IMP PMID:27002738 | involved in, IEA
- Cys1 (cystin 1): acts upstream of or within, IMP (results in development of metanephros) PMID:18829740
- Pkd2 (polycystin 2, transient receptor potential cation channel): acts upstream of or within, IMP PMID:10615132; IGI with Pkd1 PMID:21685914 | involved in, IEA
- Six2 (sine oculis-related homeobox 2): involved in, IMP PMID:17036046; ISS; IBA; IEA; 1 more
- Odc1 (ornithine decarboxylase, structural 1): acts upstream of or within, IMP (results in development of metanephros) PMID:16138831
- Aqp11 (aquaporin 11): acts upstream of or within, IMP PMID:16107722
- Wnt9b (WNT family member 9B): acts upstream of or within, IMP PMID:19543268
- Fbn1 (fibrillin 1): involved in, ISO; IEA
- Ndufs6 (NADH:ubiquinone oxidoreductase core subunit S6): acts upstream of or within, IMP PMID:23320803
- Cxcr4 (C-X-C motif chemokine receptor 4): acts upstream of or within, IMP PMID:27002738
- Trex1 (three prime repair exonuclease 1): acts upstream of or within, IMP PMID:25848017
- Bloc1s6 (biogenesis of lysosomal organelles complex-1, subunit 6, pallidin): acts upstream of or within, IMP PMID:28576874 | involved in, IMP PMID:28576874
- Hells (helicase, lymphoid specific): involved in, IMP PMID:11325543
- Pcnt (pericentrin (kendrin)): acts upstream of or within, IMP (occurs in embryo) PMID:25220058
- Traf3ip2 (TRAF3 interacting protein 2): involved in, IMP PMID:22585710
- Bmp10 (bone morphogenetic protein 10): acts upstream of or within, IMP PMID:27002738
- Tbc1d32 (TBC1 domain family, member 32): acts upstream of or within, IMP PMID:27002738
- Bcl2 (B cell leukemia/lymphoma 2): acts upstream of or within, IGI with Bcl2l11 PMID:11709185; IMP (results in development of metanephros) PMID:11709185; IMP (results in development of nephron) PMID:11709185; IMP PMID:15818405; 8 more
- Cdkn1c (cyclin dependent kinase inhibitor 1C): acts upstream of or within, IMP (occurs in renal papilla) PMID:19276117
- Cep290 (centrosomal protein 290): acts upstream of or within, IMP PMID:27002738 | involved in, IBA
- Qrich1 (glutamine-rich 1): acts upstream of or within, IMP PMID:27002738
- Nle1 (notchless homolog 1): acts upstream of or within, IMP PMID:24875805
- Bcl2l11 (BCL2 like 11): acts upstream of or within, IGI with Bcl2 PMID:11709185
- Ctnnd1 (catenin delta 1): acts upstream of or within, IMP (occurs in metanephros) PMID:21521738; IMP (occurs in renal proximal tubule) PMID:21521738
- Kcnj1 (potassium inwardly-rectifying channel, subfamily J, member 1): acts upstream of or within, IMP PMID:12122007
- Tsc2 (TSC complex subunit 2): acts upstream of or within, IMP PMID:31461347
- Gimap6 (GTPase, IMAP family member 6): acts upstream of or within, IMP PMID:35551368
- Sulf2 (sulfatase 2): involved in, IGI with Sulf1 PMID:17593974
- Schip1 (schwannomin interacting protein 1): acts upstream of or within, IMP (results in development of metanephros) PMID:17143286
- Ap2b1 (adaptor-related protein complex 2, beta 1 subunit): acts upstream of or within, IMP PMID:27002738
- Umod (uromodulin): acts upstream of or within, IMP PMID:28990932; IMP PMID:29145399
- Sulf1 (sulfatase 1): involved in, IGI with Sulf2 PMID:17593974
- Tet2 (tet methylcytosine dioxygenase 2): acts upstream of or within, IMP PMID:18288583
- Pkhd1 (polycystic kidney and hepatic disease 1): acts upstream of or within, IDA PMID:15067314
- Ddc (dopa decarboxylase): acts upstream of or within, IMP PMID:22688335
- Cd2ap (CD2-associated protein): acts upstream of or within, IDA PMID:15213232; IMP PMID:15213232; IMP PMID:30612599
- Gli3 (GLI-Kruppel family member GLI3): acts upstream of or within, IGI with Gli2 (results in development of metanephros) PMID:11172440
- Agt (angiotensinogen): acts upstream of or within, IMP (results in development of renal pelvis) PMID:8675666; IMP (results in development of renal medulla) PMID:8675666; IMP (results in development of papillary duct) PMID:8675666; IMP (results in development of renal calyx) PMID:9466969; 2 more | involved in, ISO
- Pkd1 (polycystin 1, transient receptor potential channel interacting): acts upstream of or within, IMP (results in development of urinary system) PMID:21518438; IGI with Pkd2 PMID:21685914; IMP PMID:27002738 | involved in, IMP PMID:20862291; IEA
- Wnt11 (WNT family member 11): acts upstream of or within, IDA PMID:21281623
- Zng1 (Zn regulated GTPase metalloprotein activator 1): involved in, IMP PMID:31862704
- Nphp3 (nephronophthisis 3 (adolescent)): acts upstream of or within, IMP (occurs in metanephros) PMID:24178445 | involved in, IBA; IEA; ISO
- Ovol1 (ovo like zinc finger 1): acts upstream of or within, IMP (results in development of metanephros) PMID:17049212
- Greb1l (growth regulation by estrogen in breast cancer-like): acts upstream of or within, IMP PMID:29100091; ISO PMID:29100091 | involved in, ISS; IBA; ISO
- Ctnnb1 (catenin beta 1): acts upstream of or within, IMP PMID:17537789
- Bmp4 (bone morphogenetic protein 4): acts upstream of or within, IMP PMID:9268572 | involved in, IGI with Bmp7 PMID:16154126; ISS; IEA; ISO
- Cplane1 (ciliogenesis and planar polarity effector 1): acts upstream of or within, IMP (occurs in metanephros) PMID:25877302
- Zfp950 (zinc finger protein 950): acts upstream of or within, IMP (results in development of metanephros) PMID:17143286
- Slc12a1 (solute carrier family 12, member 1): acts upstream of or within, IMP PMID:17264314
- Arl3 (ADP-ribosylation factor-like 3): involved in, IMP PMID:16565502
- Wt1 (WT1 transcription factor): involved in, IMP PMID:11912180; ISO
- Ptk7 (PTK7 protein tyrosine kinase 7): acts upstream of or within, IMP PMID:27002738
- Rpgrip1l (Rpgrip1-like): acts upstream of or within, IMP PMID:17558409
- Tcf21 (transcription factor 21): acts upstream of or within, IMP PMID:10572052
- Rrm2b (ribonucleotide reductase M2 B (TP53 inducible)): acts upstream of or within, IMP PMID:12858174
- Shh (sonic hedgehog signaling molecule): acts upstream of or within, IMP (results in development of metanephros) PMID:11172440
- Pygo2 (pygopus 2): acts upstream of or within, IGI with Pygo1 PMID:17425782
- Pygo1 (pygopus 1): acts upstream of or within, IGI with Pygo2 PMID:17425782
- Ift27 (intraflagellar transport 27): involved in, IMP PMID:29626631
- Plxnd1 (plexin D1): acts upstream of or within, IMP PMID:27002738
- Pcsk9 (proprotein convertase subtilisin/kexin type 9): involved in, IEP PMID:12552133; IEA
- Bmp6 (bone morphogenetic protein 6): involved in, IGI with Bmp7 PMID:16154126
- Lama5 (laminin, alpha 5): acts upstream of or within, IMP PMID:27002738
- Rhpn1 (rhophilin, Rho GTPase binding protein 1): acts upstream of or within, IGI with Rhoa PMID:25071083; IMP PMID:25071083
- Invs (inversin): acts upstream of or within, IMP (results in development of metanephros) PMID:9771707 | involved in, IBA
- Tgfbr1 (transforming growth factor, beta receptor I): acts upstream of or within, IGI with Acvr2b PMID:16845371
- Bicc1 (BicC family RNA binding protein 1): acts upstream of or within, IMP PMID:27002738
- Smad4 (SMAD family member 4): acts upstream of or within, IMP PMID:15342483
- Lhx1 (LIM homeobox protein 1): acts upstream of or within, IMP (results in development of early nephron) PMID:15930111
- Gpc3 (glypican 3): acts upstream of or within, IMP (results in development of metanephros) PMID:10402475
- Tns2 (tensin 2): acts upstream of or within, IMP (results in development of metanephros) PMID:10823724
- Tmem67 (transmembrane protein 67): acts upstream of or within, IMP PMID:27002738
- Fmn1 (formin 1): acts upstream of or within, IMP (occurs in metanephros) PMID:9234242
- Cux1 (cut-like homeobox 1): acts upstream of or within, IGI with Cys1 (results in development of metanephros) PMID:18829740
- Ap1b1 (adaptor protein complex AP-1, beta 1 subunit): acts upstream of or within, IMP PMID:27002738
- Bag6 (BCL2-associated athanogene 6): involved in, IMP PMID:16287848
- Tiparp (TCDD-inducible poly(ADP-ribose) polymerase): acts upstream of or within, IMP PMID:17143286
- Dchs1 (dachsous cadherin related 1): acts upstream of or within, IMP (results in development of metanephros) PMID:21303848
- Snx17 (sorting nexin 17): acts upstream of or within, IMP PMID:27002738
- Pcsk5 (proprotein convertase subtilisin/kexin type 5): involved in, IMP PMID:18519639; ISO
- Nek1 (NIMA (never in mitosis gene a)-related expressed kinase 1): acts upstream of or within, IMP PMID:10618398
- Foxd1 (forkhead box D1): acts upstream of or within, IMP PMID:8666231
- Adamts6 (ADAM metallopeptidase with thrombospondin type 1 motif 6): acts upstream of or within, IMP PMID:27002738
- Acvr2b (activin receptor IIB): acts upstream of or within, IGI with Tgfbr1 PMID:16845371; IMP PMID:16845371
- Amer1 (APC membrane recruitment 1): acts upstream of or within, IMP PMID:21571217
- Bmp7 (bone morphogenetic protein 7): acts upstream of or within, IMP (results in development of metanephros) PMID:16154126 | involved in, IMP PMID:16154126
- Hc (hemolytic complement): acts upstream of or within, IGI with Cfh (has input Cfh) PMID:16769899
- Exoc5 (exocyst complex component 5): involved in, IMP PMID:26582389
- Ift88 (intraflagellar transport 88): acts upstream of or within, IMP (occurs in metanephros) PMID:11773599; IMP (occurs in metanephros) PMID:9176412 | involved in, IBA
- Anxa4 (annexin A4): acts upstream of or within, ISA PMID:11923205
- Cc2d2a (coiled-coil and C2 domain containing 2A): acts upstream of or within, IMP PMID:27002738
- Jmjd6 (jumonji domain containing 6): acts upstream of or within, IMP (results in development of metanephros) PMID:15345036
- Agtr1a (angiotensin II receptor, type 1a): acts upstream of or within, IMP (results in development of renal tubule) PMID:12167595; IMP (results in development of glomerular tuft) PMID:12167595; IMP (results in development of glomerular basement membrane of mature renal corpuscle) PMID:12167595; IGI with Agtr1b (results in development of renal calyx) PMID:9466969; 2 more | involved in, IBA; ISO
- Enpp1 (ectonucleotide pyrophosphatase/phosphodiesterase 1): involved in, IMP PMID:22359666; IMP PMID:26624227; IMP (part of cellular response to sodium phosphate) PMID:28798354
- Fat4 (FAT atypical cadherin 4): acts upstream of or within, IMP (results in development of metanephros) PMID:21303848
- Robo1 (roundabout guidance receptor 1): acts upstream of or within, IMP PMID:27002738
- Mmp17 (matrix metallopeptidase 17): acts upstream of or within, IMP (occurs in papillary duct) PMID:25348153
- Zbtb14 (zinc finger and BTB domain containing 14): acts upstream of or within, IMP PMID:27002738
- Wdpcp (WD repeat containing planar cell polarity effector): acts upstream of or within, IMP PMID:24302887
- Bax (BCL2-associated X protein): acts upstream of or within, IGI with Bcl2 PMID:9241272
- Tfap2a (transcription factor AP-2, alpha): involved in, ISS; IBA; ISO
- Rhoa (ras homolog family member A): acts upstream of or within, IGI with Rhpn1 PMID:25071083
- Frem2 (Fras1 related extracellular matrix protein 2): acts upstream of or within, IMP PMID:27002738
- Dtnbp1 (dystrobrevin binding protein 1): acts upstream of or within, IMP PMID:28576874 | involved in, IMP PMID:28576874
- Vegfa (vascular endothelial growth factor A): acts upstream of or within, IMP PMID:10229225
- Foxc2 (forkhead box C2): acts upstream of or within, IMP PMID:10704385
- Tgfb2 (transforming growth factor, beta 2): involved in, IMP PMID:9217007; IEA
- Anks6 (ankyrin repeat and sterile alpha motif domain containing 6): acts upstream of or within, IMP PMID:27002738
- Tfap2b (transcription factor AP-2 beta): acts upstream of or within, IMP PMID:9271117
- Tsc1 (TSC complex subunit 1): acts upstream of or within, IMP PMID:15888477
- Six1 (sine oculis-related homeobox 1): involved in, IMP PMID:16934795
- Lzts2 (leucine zipper, putative tumor suppressor 2): acts upstream of or within, IMP (results in development of metanephros) PMID:21949185
- Ptcd2 (pentatricopeptide repeat domain 2): acts upstream of or within, IMP PMID:18729827
- Mme (membrane metallo endopeptidase): involved in, ISS; IEA
- Ift25 (intraflagellar transport 25): involved in, IMP PMID:29626631
- Myo1e (myosin IE): acts upstream of or within, IMP (results in development of metanephros) PMID:17143286
- Apc (APC, WNT signaling pathway regulator): acts upstream of or within, IMP (results in development of metanephros) PMID:15550389
- Wnt5a (WNT family member 5A): acts upstream of or within, IMP PMID:27002738
- Upk3a (uroplakin 3A): acts upstream of or within, IMP (results in development of metanephros) PMID:12388410
- Cntrl (centriolin): acts upstream of or within, IMP PMID:27002738
- Agtr1b (angiotensin II receptor, type 1b): acts upstream of or within, IGI with Agtr1b (results in development of renal calyx) PMID:9466969; IGI with Agtr1b (results in development of glomerular tuft) PMID:9466969; IGI with Agtr1b (results in development of papillary duct) PMID:9466969 | involved in, IBA; ISO
- Cul3 (cullin 3): involved in, IMP PMID:25250572
- Gli2 (GLI-Kruppel family member GLI2): acts upstream of or within, IGI with Gli3 (results in development of metanephros) PMID:11172440
- Glis2 (GLIS family zinc finger 2): acts upstream of or within, IMP (occurs in metanephros) PMID:18227149
- Pdgfrb (platelet derived growth factor receptor, beta polypeptide): acts upstream of or within, IMP PMID:17143286
- Dync2h1 (dynein cytoplasmic 2 heavy chain 1): acts upstream of or within, IMP PMID:27002738
- Prdm1 (PR domain containing 1, with ZNF domain): acts upstream of or within, IMP PMID:27002738
- Arid5b (AT-rich interaction domain 5B): acts upstream of or within, IMP (results in development of metanephros) PMID:17143286
- Wfs1 (wolframin ER transmembrane glycoprotein): involved in, ISS; IEA; ISO
- Lrp4 (low density lipoprotein receptor-related protein 4): acts upstream of or within, IMP (results in development of metanephros) PMID:17119023 | involved in, IEA; ISO
- Ift54 (intraflagellar transport 54): involved in, ISS; IEA; ISO
- Slit2 (slit guidance ligand 2): acts upstream of or within, IMP PMID:27002738 | involved in, IEA
- Foxc1 (forkhead box C1): acts upstream of or within, IMP PMID:10704385; IMP PMID:5500588
- Pou3f3 (POU domain, class 3, transcription factor 3): acts upstream of or within, IMP (results in development of cortical renal tubule) PMID:12925600; IMP PMID:17264314
- Ace (angiotensin I converting enzyme): acts upstream of or within, IMP (results in development of renal cortex) PMID:17135368 | involved in, IMP PMID:11723129; IMP PMID:12777443; IMP PMID:14757757; IEA; 1 more
- Cldn17 (claudin 17): acts upstream of or within, IMP PMID:35681477
- Pax2 (paired box 2): acts upstream of or within, IGI with Bcl2 (results in development of metanephros) PMID:16672320; IGI with Bcl2 (results in development of nephron) PMID:16672320; IMP (results in development of metanephros) PMID:16672320; IMP (results in development of nephron) PMID:16672320
- Cat (catalase): involved in, ISO; IEA
- Hnf1b (HNF1 homeobox B): acts upstream of or within, IMP PMID:20040500 | involved in, ISS; IEA; ISO
- Ift20 (intraflagellar transport 20): acts upstream of or within, IMP (results in development of metanephros) PMID:18981227

Genes annotated directly: involved in, IEA (20):
- Prox1 (prospero homeobox 1)
- Ass1 (argininosuccinate synthetase 1)
- Hpgd (hydroxyprostaglandin dehydrogenase 15 (NAD))
- Fadd (Fas associated via death domain)
- Aldh1a2 (aldehyde dehydrogenase family 1, subfamily A2)
- Hspa8 (heat shock protein family A (Hsp70) member 8)
- Has2 (hyaluronan synthase 2)
- Casp9 (caspase 9)
- Cenpf (centromere protein F)
- Hmgcs2 (3-hydroxy-3-methylglutaryl-Coenzyme A synthase 2)
- Kcnj8 (potassium inwardly-rectifying channel, subfamily J, member 8)
- Gfra1 (glial cell line derived neurotrophic factor family receptor alpha 1)
- Pax8 (paired box 8)
- Zfp354a (zinc finger protein 354A)
- Serpinf1 (serine (or cysteine) peptidase inhibitor, clade F, member 1)
- Wnt4 (WNT family member 4)
- Ca2 (carbonic anhydrase 2)
- Sox11 (SRY (sex determining region Y)-box 11)
- Apaf1 (apoptotic peptidase activating factor 1)
- Cyp26b1 (cytochrome P450, family 26, subfamily b, polypeptide 1)

Genes annotated directly: involved in, ISO (5):
Gatm, Timeless, Sall1, Ren2, Stra6

Genes annotated directly: involved in, IEA; ISO (4):
C1galt1, Gata3, Itga8, Ren1

Genes annotated directly: involved in, IBA (8):
Cyp4a10, Cyp4a12a, Cyp4a12b, Cyp4a14, Cyp4a29, Cyp4a30b, Cyp4a31, Cyp4a32

Shown not to apply (2):
- Cited1 (Cbp/p300-interacting transactivator with Glu/Asp-rich carboxy-terminal domain 1)
- Cited2 (Cbp/p300-interacting transactivator, with Glu/Asp-rich carboxy-terminal domain, 2): involved in, IMP PMID:17615577

Further genes annotated to more specific terms (180):
Tgfb1, Nid1, Gdnf, Notch2, Bmper, Smad6, Plce1, Mir125b-2, Mir125b-1, Sdc4, Hs2st1, Itga3, Grem1, Nphs1, Tek, Stat1, Cd34, Mir216a, Pgf, Fgfr2, Magi2, Epha4, Ctns, Irx2, Gcnt1,
Epcam, Cer1, Ppp3ca, Podxl, Ptpro, Slc22a6, Robo2, Akr1b1, Osr2, Id3, Col4a4, Sfrp1, Vangl2, Iqgap1, Nog, Hes1, Lgr4, Aph1a, Nphs2, Dll1, Pdgfra, Kank2, Mir217, Edn1, Fgf10,
Abcc2, Slc22a1, Calb1, Vcan, Ilk, Bdnf, Smad7, Slc5a1, Smad5, Mir330, Egr1, Nkx3-1, Cd24a, Pds5a, Foxj1, Angpt1, Gpr4, Hoxd11, Pbx1, Cxcr2, Adamts16, Gsta3, Lamb2, Hes5, Cited1,
Wnk4, Smad9, Nup160, Tacstd2, Dlg1, Ctsh, Six4, Prom1, Klhl3, Notch3, Fras1, Commd5, Id2, Eya1, Myc, Pspn, Aqp2, Fgfr1, Kirrel3, Spp1, Erbb4, Arg2, Nup107, Gdf6, Wwtr1,
Cfi, Epha7, Prkx, Ext1, Dlg5, Acta2, Hey1, Nrp1, Wnt1, Sim1, Notch1, Osr1, Col4a3, Dchs2, Sox8, Actn4, Ampd2, Hs3st3b1, Nup85, Cd44, Rara, Ednra, Zmpste24, Fgf1, Bmp2,
Aqp1, Aph1c, Acat1, Tmem59l, Nup133, Kif26b, Rdh10, Irx1, Npnt, Efnb2, Smad2, Sec61a1, Wnt6, Ctnnbip1, Gdf11, Sox9, Mpv17, Basp1, Gcnt3, Dspp, Spry1, Agtr2, Enpep, Smad3, Mef2c,
Angpt2, Heyl, Hoxa11, Mtss1, Smad1, Asxl1, Ahr, Ptch1, Lrrk2, Klf15, Tshz3, Nf1, Crlf1, Hoxc11, Gcnt4, Pecam1, Fgf2, Gzf1, Sox4, Dact2, Jag1, Smo, Sox17, Wnt7b, Rarb,
Pdgfb, Mir216b, Hs3st3a1, Clcnka, Ret
